Aspergillus oryzae RIB40: curated Gene Ontology annotations (part 2 of 2)
Source: UniProt-GOA
Evidence codes: EXP inferred from experiment; IC inferred by curator; IDA direct assay; IEP expression pattern; IGC genomic context; IGI genetic interaction; IMP mutant phenotype; IPI physical interaction; ISA sequence alignment; ISS sequence or structural similarity; NAS non-traceable author statement; ND no data; TAS traceable author statement

dolichol-linked oligosaccharide biosynthetic process (biological process, GO:0006488)
- alg8: involved in, ISS

double-strand break repair via classical nonhomologous end joining (biological process, GO:0097680)
- lig4: involved in, ISS

endocytosis (biological process, GO:0006897)
- AO090020000087 (Cytoskeleton assembly control protein Sla2): acts upstream of or within, IMP PMID:19028995

endosome organization (biological process, GO:0007032)
- AO090113000079: acts upstream of or within, IMP PMID:17719006

epigenetic regulation of gene expression (biological process, GO:0040029)
- cclA: involved in, IMP PMID:26126743

establishment of cell polarity (biological process, GO:0030010)
- AO090020000087: acts upstream of or within, IMP PMID:19028995

eukaryotic translation initiation factor 2 complex assembly (biological process, GO:1905143)
- cdc123: involved in, ISS

glucan catabolic process (biological process, GO:0009251)
- celB (Endo-beta-1,4-glucanase celB): acts upstream of or within, IDA PMID:18640601

glucose 6-phosphate metabolic process (biological process, GO:0051156)
- pgiA: involved in, ISS

hyphal growth (biological process, GO:0030448)
- kex1: acts upstream of or within, IMP PMID:22961905
- AO090113000079: acts upstream of or within, IMP PMID:16857172
- chsB (Chitin synthase B): acts upstream of or within, IMP PMID:12480906; acts upstream of or within, IMP PMID:11916702

hypotonic response (biological process, GO:0006971)
- AO090003000023 (WW domain-containing protein): acts upstream of or within, IMP PMID:19945422

iron-sulfur cluster assembly (biological process, GO:0016226)
- nar1: involved in, ISS

kojic acid biosynthetic process (biological process, GO:2001317)
- kojR (Transcription factor kojR): acts upstream of or within, IMP PMID:21514215
- kojA (Probable FAD-dependent monooxygenase kojA): involved in, IMP PMID:20849972
- kojT (MFS-type transporter kojT): involved in, IMP PMID:20849972

lactose catabolic process (biological process, GO:0005990)
- lacA: involved in, IDA PMID:23688418

lipid catabolic process (biological process, GO:0016042)
- AO090701000644: acts upstream of or within, TAS PMID:8807803
- AO090003001507: acts upstream of or within, IDA PMID:20499230
- cutL1: acts upstream of or within, TAS PMID:7705606

maltose metabolic process (biological process, GO:0000023)
- AO090038000235 (Zn(2)-C6 fungal-type domain-containing protein): acts upstream of or within, IMP PMID:19850146

mitotic sister chromatid biorientation (biological process, GO:1990758)
- ndc80: involved in, ISS

negative regulation of kojic acid biosynthetic process (biological process, GO:1900395)
- AO090038000370 (Deacetylase sirtuin-type domain-containing protein): acts upstream of or within, IMP PMID:23729383

negative regulation of penicillin catabolic process (biological process, GO:0033248)
- AO090038000370: acts upstream of or within, IMP PMID:23729383

nuclear migration (biological process, GO:0007097)
- AO090120000298 (Dynein heavy chain, cytoplasmic): acts upstream of or within, IMP PMID:12878196

nuclear migration along microtubule (biological process, GO:0030473)
- AO090009000235: acts upstream of or within, IMP PMID:10628858

nucleus localization (biological process, GO:0051647)
- AO090120000298: acts upstream of or within, IMP PMID:12878196

pectin catabolic process (biological process, GO:0045490)
- galA: involved in, ISS
- rhgB: involved in, ISS
- rhgA: involved in, ISS
- pgxB: involved in, ISS
- pgaI: acts upstream of or within, IDA PMID:24299753; involved in, IDA PMID:9720204
- pel2: acts upstream of or within, IDA PMID:16233008; involved in, IDA PMID:16233008
- pel1: acts upstream of or within, IDA PMID:11272833; involved in, IDA PMID:11272833
- pgaD: involved in, ISS
- pelC: involved in, ISS
- pelF: involved in, ISS
- pgaB: involved in, IDA PMID:9720204
- pelA: involved in, ISS
- plyA: involved in, ISS
- pgxC: involved in, ISS

peptide catabolic process (biological process, GO:0043171)
- AO090011000940: involved in, ISS

pigment biosynthetic process (biological process, GO:0046148)
- AO090102000545 (Non-reducing polyketide synthase albA): acts upstream of or within, IMP PMID:22366516

polyketide biosynthetic process (biological process, GO:0030639)
- aoiH (Zn(2)-C6 fungal-type transcription factor aoiH): acts upstream of or within, IGC PMID:22447538
- aoiF (O-methyltransferase aoiF): acts upstream of or within, IGC PMID:22447538
- AO090010000053 (dihydroxy-acid dehydratase): acts upstream of or within, IGC PMID:22447538
- AO090010000054 (Dehydrogenase with different specificitie): acts upstream of or within, IGC PMID:22447538
- aoiG (Non-reducing polyketide synthase aoiG): acts upstream of or within, IEP PMID:22447538; acts upstream of or within, IGC PMID:22447538
- AO090010000041 (Alcohol dehydrogenase GroES domain protein): acts upstream of or within, IGC PMID:22447538
- csyB: acts upstream of or within, IDA PMID:24011646; acts upstream of or within, IDA PMID:25564614; acts upstream of or within, IDA PMID:24895122
- aoiO (O-methyltransferase aoiO): acts upstream of or within, IGC PMID:22447538
- AO090010000040 (Alginate lyase domain-containing protein): acts upstream of or within, IGC PMID:22447538
- AO090010000046 (DNA, SC010): acts upstream of or within, IGC PMID:22447538
- AO090038000488: acts upstream of or within, ISA PMID:15845386

polysaccharide metabolic process (biological process, GO:0005976)
- AO090003000321: acts upstream of or within, IDA PMID:9511753
- agdA: acts upstream of or within, IC PMID:7549103

positive regulation of DNA-templated transcription (biological process, GO:0045893)
- xlnR (Xylanolytic transcriptional activator xlnR): involved in, ISS
- prtT (Transcriptional activator of proteases prtT): involved in, IMP PMID:18930158

positive regulation of cellulose catabolic process (biological process, GO:2000999)
- xlnR: acts upstream of or within, IMP PMID:12297320

positive regulation of conidium formation (biological process, GO:0075307)
- kex1: acts upstream of or within, IMP PMID:22961905

positive regulation of kojic acid biosynthetic process (biological process, GO:1900396)
- kojR: acts upstream of or within, IMP PMID:21514215

positive regulation of penicillin metabolic process (biological process, GO:0033246)
- veA (Developmental and secondary metabolism regulator veA): acts upstream of or within, IMP PMID:20541108

positive regulation of secondary metabolite biosynthetic process (biological process, GO:1900378)
- kojR: acts upstream of or within, IMP PMID:21514215
- aoiH: acts upstream of or within, IMP PMID:22447538

positive regulation of xylan catabolic process (biological process, GO:2001002)
- xlnR: acts upstream of or within, IDA PMID:21597200; acts upstream of or within, IMP PMID:12297320

protein N-linked glycosylation (biological process, GO:0006487)
- alg8: involved in, ISS

protein catabolic process (biological process, GO:0030163)
- dpp4: acts upstream of or within, IDA PMID:9835566; acts upstream of or within, IMP PMID:9835566
- AO090138000075: acts upstream of or within, IDA PMID:23821291

protein histidyl modification to diphthamide (biological process, GO:0017183)
- cbr1: involved in, ISS

protein secretion (biological process, GO:0009306)
- atg13: acts upstream of or within, IMP PMID:23658635
- atg8: acts upstream of or within, IMP PMID:23658635
- atg4: involved in, IMP PMID:23658635

protein targeting to vacuole (biological process, GO:0006623)
- vps10 (Vacuolar protein sorting/targeting protein 10): involved in, IMP PMID:20622126

proteolysis (biological process, GO:0006508)
- AO090009000291 (P/Homo B domain-containing protein): acts upstream of or within, IMP PMID:15302836
- AO090166000084: acts upstream of or within, IDA PMID:22878738
- cym1: involved in, ISS
- dpp4: acts upstream of or within, IDA PMID:19621078
- lapA: acts upstream of or within, IDA PMID:1368691; acts upstream of or within, IDA PMID:20803144
- aorO: involved in, IDA PMID:12519073

rRNA processing (biological process, GO:0006364)
- grc3: involved in, ISS

receptor-mediated endocytosis (biological process, GO:0006898)
- myoA (Myosin-1): acts upstream of or within, IMP PMID:23597630

regulation of DNA-templated transcription (biological process, GO:0006355)
- AO090003001208: acts upstream of or within, IMP PMID:21193346
- AO090038000235: acts upstream of or within, IMP PMID:19850146

regulation of protein catabolic process (biological process, GO:0042176)
- prtT: involved in, IMP PMID:18930158

regulation of protein ubiquitination (biological process, GO:0031396)
- creD (Probable HECT-type ubiquitin ligase-interacting protein creD): involved in, ISS

regulation of secondary metabolite biosynthetic process (biological process, GO:1900376)
- cclA: acts upstream of or within, IMP PMID:26126743

regulation of transcription by RNA polymerase II (biological process, GO:0006357)
- xlnR: acts upstream of or within, IMP PMID:12297320

riboflavin biosynthetic process (biological process, GO:0009231)
- rib2: involved in, IDA PMID:34258004

secondary metabolite biosynthetic process (biological process, GO:0044550)
- kojR: acts upstream of or within, IMP PMID:21514215
- AO090026000013 (Malonyl-CoA:ACP transacylase (MAT) domain-containing protein): acts upstream of or within, IGC PMID:16673111
- aclH: acts upstream of or within, IDA PMID:25302411
- AO090026000017 (Alpha/beta hydrolase fold-3 domain-containing protein): acts upstream of or within, IGC PMID:16673111
- AO090026000027 (O-methylsterigmatocystin oxidoreductase): acts upstream of or within, IGC PMID:16673111
- AO090026000021 (DNA, SC026): acts upstream of or within, IGC PMID:16673111
- AO090026000016 (Short-chain dehydrogenase/reductase SDR): acts upstream of or within, IGC PMID:16673111
- AO090026000019 (Ketoreductase domain-containing protein): acts upstream of or within, IGC PMID:16673111
- AO090026000009 (DNA, SC026): acts upstream of or within, IGC PMID:16673111
- AO090026000022 (Cytochrome P450 monooxygenase): acts upstream of or within, IGC PMID:16673111
- AO090026000018 (NADP-dependent oxidoreductase domain-containing protein): acts upstream of or within, IGC PMID:16673111

siderophore biosynthetic process (biological process, GO:0019290)
- dffA: acts upstream of or within, IMP PMID:16233371

sister chromatid biorientation (biological process, GO:0031134)
- spc24 (Probable kinetochore protein spc24): involved in, ISS

sporocarp development involved in asexual reproduction (biological process, GO:0000905)
- AO090120000298: acts upstream of or within, IMP PMID:12878196

steroid metabolic process (biological process, GO:0008202)
- AO090003001415 (Dihydromonacolin L monooxygenase LovA): acts upstream of or within, IDA PMID:21378053
- AO090010000751 (Cytochrome P450 monooxygenase): acts upstream of or within, IDA PMID:21378053
- AO090003000111 (Dihydromonacolin L monooxygenase LovA): acts upstream of or within, IDA PMID:21378053

tRNA thio-modification (biological process, GO:0034227)
- ncs2 (Cytoplasmic tRNA 2-thiolation protein 2): involved in, ISS

tRNA wobble base 5-methoxycarbonylmethyl-2-thiouridinylation (biological process, GO:0002926)
- cbr1: involved in, ISS

tRNA wobble uridine modification (biological process, GO:0002098)
- ncs2: involved in, ISS

triglyceride catabolic process (biological process, GO:0019433)
- AO090003001507: acts upstream of or within, IDA PMID:10930731

ubiquitin-dependent protein catabolic process (biological process, GO:0006511)
- creB: involved in, ISS

vacuolar transport (biological process, GO:0007034)
- vps10: involved in, IMP PMID:20622126

vacuole organization (biological process, GO:0007033)
- AO090120000298: acts upstream of or within, IMP PMID:12878196

xylan catabolic process (biological process, GO:0045493)
- xlnR: involved in, ISS
- xlnD: acts upstream of or within, IDA PMID:9872754
- xlnB: involved in, ISS
- xynF1: involved in, IDA PMID:10586505
- xlnA: acts upstream of or within, IDA PMID:11210150; involved in, IDA PMID:11210150
- axeA: acts upstream of or within, IDA PMID:16129506
- xynF3: involved in, IDA PMID:11999400

xylitol catabolic process to D-xylulose 5-phosphate (biological process, GO:0019697)
- xdhA: acts upstream of or within, IMP PMID:23436125

Golgi apparatus (cellular component, GO:0005794)
- AO090020000134 (t-SNARE coiled-coil homology domain-containing protein): located in, IDA PMID:17590362
- AO090038000376 (Golgi SNAP receptor complex member 1): located in, IDA PMID:17590362

Golgi membrane (cellular component, GO:0000139)
- atg9 (Autophagy-related protein 9): located in, ISS

Ndc80 complex (cellular component, GO:0031262)
- spc24: part of, ISS
- spc25 (Probable kinetochore protein spc25): part of, ISS
- ndc80: part of, ISS
- nuf2: part of, ISS

Set1C/COMPASS complex (cellular component, GO:0048188)
- set1: part of, ISS

actin cortical patch (cellular component, GO:0030479)
- myoA: located in, IDA PMID:23597630

autophagosome (cellular component, GO:0005776)
- atg8: located in, IDA PMID:16896216; located in, IDA PMID:21204928

cell septum (cellular component, GO:0030428)
- AO090023000485 (Synaptobrevin homolog YKT6): located in, IDA PMID:17590362
- rntA (Guanyl-specific ribonuclease T1): located in, IDA PMID:12729022
- amy1: located in, IDA PMID:21334308
- AO090166000084: located in, IDA PMID:22878738
- myoA: located in, IDA PMID:23597630
- chsY (Chitin synthase Y): located in, ISS
- AO090102000487 (t-SNARE affecting a late Golgi compartment protein 1): located in, IDA PMID:17590362
- AO090003001144 (t-SNARE coiled-coil homology domain-containing protein): located in, IDA PMID:17590362
- AO090003000023: located in, IDA PMID:19945422

cell tip (cellular component, GO:0051286)
- chsY: located in, ISS

cell wall-bounded periplasmic space (cellular component, GO:0030287)
- amy1: located in, IDA PMID:21564341

cellular_component (cellular component, GO:0005575)
- atg4: is active in, ND

chromosome (cellular component, GO:0005694)
- pob3 (FACT complex subunit pob3): located in, ISS
- spt6 (Transcription elongation factor spt6): located in, ISS
- esa1: located in, ISS

cytoplasm (cellular component, GO:0005737)
- atg26: located in, ISS
- bud32: located in, ISS
- atg1: located in, EXP PMID:23136971
- sfh5 (Phosphatidylinositol transfer protein sfh5): located in, ISS
- atg13: located in, ISS
- dus3: located in, ISS
- gbeA: located in, ISS
- cap1 (F-actin-capping protein subunit alpha): located in, ISS
- hulA (Probable E3 ubiquitin-protein ligase hulA): located in, ISS
- pgkA: located in, ISS
- sodC: located in, ISS
- AO090011000940: located in, ISS
- pno1 (Pre-rRNA-processing protein pno1): located in, ISS
- veA: located in, ISS
- atg8: located in, IDA PMID:23136971
- yap1 (AP-1-like transcription factor yap1): located in, ISS
- cdc123: located in, ISS
- atg4: located in, ISS
- rmt2 (Protein arginine N-methyltransferase 2): located in, ISS
- bcp1 (Protein bcp1): located in, ISS
- pgmA: located in, ISS

cytoplasmic stress granule (cellular component, GO:0010494)
- AO090001000353 (RRM domain-containing protein): located in, IDA PMID:23991062
- pab1 (Polyadenylate-binding protein, cytoplasmic and nuclear): located in, IDA PMID:23991062
- AO090003000023: located in, IDA PMID:23991062

cytoplasmic vesicle membrane (cellular component, GO:0030659)
- atg9: located in, ISS

cytosol (cellular component, GO:0005829)
- ncs2: located in, ISS
- AO090011000202: located in, IDA PMID:20817113

early endosome (cellular component, GO:0005769)
- fleA: located in, IDA PMID:21892597

endoplasmic reticulum (cellular component, GO:0005783)
- AO090003000257 (Endoplasmic reticulum chaperone BIP): located in, IDA PMID:16759887
- AO090020000407 (Prokaryotic phospholipase A2-domain-containing protein): located in, IDA PMID:20045482
- AO090009000313: located in, IDA PMID:20464390; located in, IDA PMID:17986781

endoplasmic reticulum membrane (cellular component, GO:0005789)
- alg3: located in, ISS
- atg2 (Autophagy-related protein 2): located in, ISS
- sfh5: located in, ISS
- sec11: located in, ISS
- alg8: located in, ISS; is active in, ISS
- atg9: located in, ISS

extracellular region (cellular component, GO:0005576)
- galA: located in, IDA PMID:22341915; located in, ISS
- AO090038000402 (pyridoxine 4-dehydrogenase): located in, IDA PMID:22341915
- AO090010000493 (Neutral protease 2): located in, IDA PMID:22341915
- abfB: located in, IDA PMID:16233386
- AA17 (AA9 family lytic polysaccharide monooxygenase AA17): located in, ISS
- AO090011000472 (Acetamidase/Formamidase): located in, IDA PMID:22341915
- AO090003001511: located in, IDA PMID:25936960
- AO090023000264 (D-xylose reductase [NAD(P)H]): located in, IDA PMID:22341915
- AO090020000042 (Aldose 1-epimerase): located in, IDA PMID:22341915
- AO090103000127: located in, IDA PMID:25936960
- AO090701000644: located in, TAS PMID:8807803
- rolA (Class I hydrophobin A): located in, EXP PMID:16135240
- AO090023000804 (Cell wall mannoprotein 1): located in, IDA PMID:16597938
- alp1: located in, IDA PMID:22341915; located in, IDA PMID:18226921
- abfA: located in, ISS
- lacA: located in, IDA PMID:23688418
- pgxB: located in, ISS
- AO090005000639: located in, IDA PMID:12723619
- AO090003001045 (D-xylose reductase [NAD(P)H]): located in, IDA PMID:22341915
- catB: located in, IDA PMID:22341915
- AO090023000256 (Guanine deaminase): located in, IDA PMID:22341915
- AO090701000808 (Apple domain-containing protein): located in, IDA PMID:22341915
- pgaI: located in, IDA PMID:9720204
- AO090011000665: located in, ISS
- xlnD: located in, IDA PMID:9872754
- pel2: located in, IDA PMID:16233008
- AO090012000995 (Endoplasmic reticulum chaperone BIP): located in, IDA PMID:22341915
- xlnB: located in, IDA PMID:22341915; located in, ISS
- pel1: located in, IDA PMID:11272833
- ecm14: located in, ISS
- amy3: located in, IDA PMID:22341915; located in, ISS
- AO090011000113: located in, ISS
- pgaD: located in, ISS
- AO090012000695 (ThiJ/PfpI domain-containing protein): located in, IDA PMID:22341915
- AO090003000321: located in, IDA PMID:9511753; located in, IDA PMID:22341915
- agdA: located in, ISS
- pgaB: located in, IDA PMID:9720204
- xyrA (Probable NAD(P)H-dependent D-xylose reductase xyrA): located in, IDA PMID:22341915
- AO090038000357 (S-adenosylmethionine synthase): located in, IDA PMID:22341915
- AO090005000697 (Dipeptidyl-peptidase V): located in, IDA PMID:22341915
- lapA: located in, IDA PMID:22341915; located in, IDA PMID:20803144
- AO090026000752 (Pyridoxamine 5'-phosphate oxidase Alr4036 family FMN-binding domain-containing protein): located in, IDA PMID:22341915
- AO090011000230 (Mannitol 2-dehydrogenase): located in, IDA PMID:22341915
- gtaA: located in, ISS
- aorO: located in, NAS PMID:12519073
- xlnA: located in, IDA PMID:11210150
- pepA (Aspergillopepsin-1): located in, IDA PMID:22341915; located in, EXP PMID:8138
- bglG: located in, IDA PMID:25936960
- plyA: located in, ISS
- cutL1: located in, TAS PMID:7705606; located in, EXP PMID:16135240
- AO090038000424 (TIM-barrel domain-containing protein): located in, IDA PMID:22341915
- pgxC: located in, ISS
- xynF3: located in, IDA PMID:11999400

fungal-type cell wall (cellular component, GO:0009277)
- amy1: located in, IDA PMID:21334308
- AO090166000084: located in, IDA PMID:22878738

fungal-type vacuole (cellular component, GO:0000324)
- AO090023000485: located in, IDA PMID:17590362
- AO090026000605 (PX domain-containing protein): located in, IDA PMID:17590362
- atg8: located in, IDA PMID:17183223

fungal-type vacuole lumen (cellular component, GO:0000328)
- cpyA (Carboxypeptidase Y homolog A): located in, IDA PMID:20622126

hyphal septin band (cellular component, GO:0032163)
- amy1: located in, IDA PMID:21564341

hyphal tip (cellular component, GO:0001411)
- rntA: located in, IDA PMID:12729022
- AO090001000073 (Prokaryotic phospholipase A2-domain-containing protein): located in, IDA PMID:20045482
- myoA: located in, IDA PMID:23597630

late endosome (cellular component, GO:0005770)
- AO090023000485: located in, IDA PMID:17590362
- vps10: located in, IDA PMID:20622126
- AO090012000240 (t-SNARE coiled-coil homology domain-containing protein): located in, IDA PMID:17590362
- AO090003001144: located in, IDA PMID:17590362

lipid droplet (cellular component, GO:0005811)
- atg8: located in, EXP PMID:16896216

mitochondrial inner membrane (cellular component, GO:0005743)
- atm1 (Iron-sulfur clusters transporter atm1, mitochondrial): located in, ISS
- cox16 (Cytochrome c oxidase assembly protein cox16, mitochondrial): located in, ISS
- tim22 (Mitochondrial import inner membrane translocase subunit tim22): located in, ISS

mitochondrial intermembrane space (cellular component, GO:0005758)
- cym1: located in, ISS

mitochondrial matrix (cellular component, GO:0005759)
- caf17 (Iron-sulfur cluster assembly factor IBA57 homolog, mitochondrial): located in, ISS
- sodB: located in, ISS
- cpa1: located in, ISS
- cym1: located in, ISS

mitochondrial outer membrane (cellular component, GO:0005741)
- gem1 (Mitochondrial Rho GTPase 1): located in, ISS
- cbr1: located in, ISS

mitochondrion (cellular component, GO:0005739)
- AO090102000627 (Citrate synthase): located in, IDA PMID:19889028; located in, IDA PMID:16880596
- pgkA: located in, ISS
- AO090012000171: located in, IDA PMID:20817113
- AO090012000170 (Copper-containing nitrite reductase): located in, IDA PMID:20460712

molybdopterin synthase complex (cellular component, GO:1990140)
- cnxH: part of, ISS

nucleus (cellular component, GO:0005634)
- spc24: located in, ISS
- AO090011000215 (BHLH domain-containing protein): located in, IDA PMID:21551246
- bud32: located in, ISS
- fpr4: located in, ISS
- trm6 (tRNA (adenine(58)-N(1))-methyltransferase non-catalytic subunit trm6): located in, ISS
- dus3: located in, ISS
- AO090003001208: located in, IDA PMID:25487891
- spc25: located in, ISS
- pob3: located in, ISS
- cyp8: located in, ISS
- AO090011000940: located in, ISS
- spt6: located in, ISS
- veA: located in, ISS
- chl1: located in, ISS
- brlA (C2H2 type master regulator of conidiophore development brlA): located in, ISS
- esa1: located in, ISS
- trm61 (tRNA (adenine(58)-N(1))-methyltransferase catalytic subunit trm61): located in, ISS
- abaB (Conidiophore development regulator abaB): located in, ISS
- ipi1 (Pre-rRNA-processing protein ipi1): located in, ISS
- mph1: located in, ISS
- yap1: located in, ISS
- ppt1: located in, ISS
- laeA (Secondary metabolism regulator laeA): located in, ISS
- AO090003000963 (Transcription factor CBF/NF-Y/archaeal histone domain-containing protein): located in, IDA PMID:16163515
- atg4: located in, ISS
- abaA (Conidiophore development regulator abaA): located in, ISS
- rmt2: located in, ISS
- lig4: located in, ISS
- bcp1: located in, ISS
- AO090038000235: located in, IDA PMID:25487891

peroxisome (cellular component, GO:0005777)
- AO090020000450 (DNA, SC020): located in, IDA PMID:17441786

phagophore assembly site (cellular component, GO:0000407)
- atg13: located in, ISS
- atg8: located in, IDA PMID:23136971
- atg4: located in, ISS

phagophore assembly site membrane (cellular component, GO:0034045)
- atg26: located in, EXP PMID:27696999
- atg2: located in, ISS
- atg1: located in, EXP PMID:23136971
- atg11 (Autophagy-related protein 11): located in, EXP PMID:26058532
- atg9: located in, ISS

plasma membrane (cellular component, GO:0005886)
- AO090023000485: located in, IDA PMID:17590362
- myoA: located in, IDA PMID:23597630
- AO090005000455: located in, IDA PMID:19028995; located in, IDA PMID:16380079
- kap2: located in, ISS

spitzenkorper (cellular component, GO:0031521)
- amy1: part of, IDA PMID:21564341; part of, IDA PMID:20884367

type III polyketide synthase complex (cellular component, GO:0034083)
- csyB: part of, IDA PMID:24011646

vacuolar membrane (cellular component, GO:0005774)
- atg8: located in, EXP PMID:21204928; located in, ISS
- AO090009000488 (Vacuolar membrane protease): located in, ISS

vacuole (cellular component, GO:0005773)
- ecm14: located in, ISS
